Therapeutic Target Database, literature-reported target

Drugs by highest clinical status
Investigative: PMID14640538C3 (inhibitor)

Function: Protects the body from potent vasoactive and inflammatory peptides containing C-terminal Arg or Lys (such as kinins or anaphylatoxins) which are released into the circulation.
EC number: EC 3.4.17.3
Synonyms: Serum carboxypeptidase N; SCPN; Plasma carboxypeptidase N; Lysine carboxypeptidase; Kininase-1; Carboxypeptidase N small subunit; Carboxypeptidase N polypeptide 1; Carboxypeptidase N catalytic chain; CPN; Anaphylatoxin inactivator; ACBP
Gene: CPN1
Target: Arginine carboxypeptidase (CPN1)
